Organism: Homo sapiens
Source: GenCC gene-disease validity submissions

Genes (1):
- RNU2-2 (RNA, U2 small nuclear 2): strong (autosomal dominant, ClinGen) PMID:22265417 PMID:28876172

Disease: developmental and epileptic encephalopathy 119
Identifier: MONDO:1060177
